Organism: Homo sapiens
Source: Gene Ontology annotations
Aspect: biological process
Further genes annotated only to more specific terms: 1021
Evidence codes: IBA biological aspect of ancestor; IDA direct assay; IEA electronic annotation; IMP mutant phenotype; ISS sequence or structural similarity; TAS traceable author statement

Genes annotated directly (24):
- ADAM11 (ADAM metallopeptidase domain 11): involved in, ISS
- AKAP3 (A-kinase anchoring protein 3): involved in, ISS; IEA
- ANK3 (ankyrin 3): involved in, IMP PMID:15611082
- CEP55 (centrosomal protein 55): involved in, IMP (has input MITD1; occurs in midbody) PMID:23045692; IBA
- CHMP1B (charged multivesicular body protein 1B): involved in, IMP (has input MITD1; occurs in midbody) PMID:23015756
- CHMP2A (charged multivesicular body protein 2A): involved in, IMP (has input MITD1; occurs in CL:0030496) PMID:23045692
- CORO1C (coronin 1C): involved in, ISS (has input RAC1; occurs in ruffle; happens during ruffle assembly); IEA
- DERL1 (derlin 1): involved in, TAS PMID:15215856
- DLG4 (discs large MAGUK scaffold protein 4): involved in, IDA PMID:15496675
- FLNA (filamin A): involved in, IDA PMID:18322202
- HINFP (histone H4 transcription factor): involved in, IMP PMID:15988025
- IST1 (IST1 factor associated with ESCRT-III): involved in, IMP (has input MITD1; occurs in midbody) PMID:23015756
- KIF14 (kinesin family member 14): acts upstream of or within, IDA PMID:23209302
- MCC (MCC regulator of Wnt signaling pathway): involved in, IDA PMID:18591935
- MDM2 (MDM2 proto-oncogene): involved in, IDA PMID:10360174
- NLGN1 (neuroligin 1): involved in, ISS
- NRXN1 (neurexin 1): involved in, ISS
- PHLDB2 (pleckstrin homology like domain family B member 2): involved in, IMP (happens during epithelial cell migration; has input CLASP2) PMID:24859005
- PLEKHA1 (pleckstrin homology domain containing A1): involved in, IDA PMID:14516276
- PLK1 (polo like kinase 1): acts upstream of or within, IMP PMID:18331714
- RAP2A (RAP2A, member of RAS oncogene family): acts upstream of or within, IDA PMID:19061864
- SELENOS (selenoprotein S): involved in, TAS PMID:15215856
- VCP (valosin containing protein): involved in, TAS PMID:15215856
- WDPCP (WD repeat containing planar cell polarity effector): involved in, IBA

Genes annotated directly: acts upstream of or within, ISS (4):
PDZD7, ADGRV1, USH2A, WHRN

Genes annotated directly: involved in, IEA (11):
AP1M2, AP4E1, FRMPD1, GPHN, ITGA8, KIF13A, KIF13B, PML, PRICKLE1, RCC2, RDX

GO term: establishment of protein localization
The directed movement of a protein to a specific location.
Identifier: GO:0045184
Synonyms: establishment of protein localisation; protein positioning; protein recruitment
Parent terms: is a establishment of localization
Child terms with annotated genes: protein targeting (327); protein transport (715); establishment of protein localization to extracellular region (94); establishment of protein localization to juxtaparanode region of axon (1); establishment of protein localization to organelle (436); establishment of protein localization to membrane (362)
